Organism: Rattus norvegicus
Source: miEAA, GO Annotations indirect mature

microRNAs (2):
- rno-miR-135a-5p
- rno-miR-101a-3p

microRNA set: melanin biosynthetic process (GO:0042438)
